Organism: Homo sapiens
Source: Harmonizome dataset Tabula Sapiens Gene-Cell Associations
Set type: cell type
Association: gene-cell type associations by differential expression of gene across cell types
Measurement: gene expression by RNA-seq

Genes (100):
TNFSF14, IFNG, GZMH, KLRC1, CCL5, ACTRT3, HSPA6, FASLG, IL4, ZFAND2A, DNAJB4, CD8A, XCL1, CD8B, TBX21, KLRD1, GZMB, APOBEC3H, CD2, CXCR6, ZNF683, GFI1, THEMIS, GTSF1, XCL2,
DNAJB1, LYAR, PAGE5, CCR5, DEDD2, CYTIP, PTPN22, ZFYVE28, CD226, TNFSF9, RUNX3, CXCR3, YPEL1, PARP8, SAMD3, GRAP2, CACYBP, PYHIN1, DUSP2, TMEM71, PTPN4, HSP90AA1, SLA2, SOCS1, ABCD2,
DOK2, ANXA2R, CDKN2C, OXNAD1, PTPN7, CCL4, GPR65, HSPA1A, DNAJA1, HSPA1B, BTG1, CD3D, CD101, APBA2, SKAP1, DNAJA4, GZMA, CLEC2D, GPR174, KLRC4, NKRF, TNFSF4, RINL, PTGER2, IFNL1,
TAGAP, CXCR4, ID2, STK17A, PDCD1, RGS1, LAG3, LZTS1, MYBL1, CRTAM, HSPA1L, LAX1, GPR171, PPP1R2, CD7, MPZL3, SLC25A53, HENMT1, KCNA3, KLRC4-KLRK1, ERN1, WDR64, CHORDC1, STK4, CMTM1

Set: Prostate-cd8-positive, alpha-beta t cell
cd8-positive, alpha-beta t cell from prostate associated with CL_0000625 (Tabula Sapiens)
